Organism: Homo sapiens
Source: Gene Ontology annotations
Aspect: cellular component
Evidence codes: IBA biological aspect of ancestor; IDA direct assay; IEA electronic annotation; IPI physical interaction; ISS sequence or structural similarity; NAS non-traceable author statement

Genes annotated directly (22):
- COMMD1 (copper metabolism domain containing 1): part of, IDA PMID:17183367
- KLHDC2 (kelch domain containing 2): is active in, IDA PMID:26138980; IDA PMID:29775578; IDA PMID:29779948; IDA PMID:30526872 | part of, NAS PMID:29779948
- ZER1 (zyg-11 related cell cycle regulator): part of, IDA PMID:17304241; NAS PMID:22649776; IDA PMID:31273098; IBA; 1 more
- VHL (von Hippel-Lindau tumor suppressor): part of, IPI PMID:28591624
- ZYG11B (zyg-11 family member B, cell cycle regulator): part of, NAS PMID:22649776; IDA PMID:31273098; IBA; IEA
- PRAME (PRAME nuclear receptor transcriptional regulator): part of, IDA PMID:21822215; IPI PMID:21822215; IDA PMID:26138980; IBA
- KLHDC3 (kelch domain containing 3): is active in, IDA PMID:26138980; IDA PMID:29779948 | part of, NAS PMID:34743205
- ASB4 (ankyrin repeat and SOCS box containing 4): part of, IDA PMID:17636018; IEA
- PRAMEF6 (PRAME family member 6): part of, IDA PMID:26138980; IBA; IEA
- APPBP2 (amyloid beta precursor protein binding protein 2): part of, NAS PMID:22649776; IDA PMID:26138980; IDA PMID:37844242; IBA; 1 more
- ARIH1: colocalizes with, IDA PMID:24076655
- KLHDC10 (kelch domain containing 10): is active in, IDA PMID:29779948; IDA PMID:33909987 | part of, NAS PMID:29779948
- FEM1A (fem-1 homolog A): part of, IDA PMID:29779948; NAS PMID:33398168; IEA
- ELOB (elongin B): part of, IPI PMID:15601820; IDA PMID:17636018; IPI PMID:21822215; NAS PMID:22649776; 7 more
- CUL2 (cullin 2): part of, IPI PMID:15601820; IDA PMID:17636018; IPI PMID:21822215; NAS PMID:22649776; 8 more
- PRAMEF9 (PRAME family member 9): is active in, IDA PMID:26138980 | part of, IEA
- FEM1B (fem-1 homolog B): part of, IPI PMID:15601820; IDA PMID:29779948
- RBX1 (ring-box 1): part of, IPI PMID:15601820; IDA PMID:17636018; IPI PMID:21822215; NAS PMID:22649776; 6 more
- ELOC (elongin C): part of, IPI PMID:15601820; IPI PMID:21822215; NAS PMID:22649776; IPI PMID:28591624; 5 more
- FEM1C (fem-1 homolog C): part of, IDA PMID:26138980; IDA PMID:29775578; IDA PMID:29779948; NAS PMID:33398168; 1 more
- GLMN (glomulin): part of, IPI with CUL2 PMID:22405651
- LRR1 (leucine rich repeat protein 1): part of, IPI PMID:15601820

Genes annotated directly: part of, IBA; IEA (21):
PRAMEF12 PRAMEF17 PRAMEF25 PRAMEF27 PRAMEF20 PRAMEF10 PRAMEF4 PRAMEF15 PRAMEF33 PRAMEF2 PRAMEF7 PRAMEF18 PRAMEF14 PRAMEF11 PRAMEF13 PRAMEF26 PRAMEF19 PRAMEF22 PRAMEF1 PRAMEF8 PRAMEF5

Genes annotated directly: part of, IBA (6):
ZSWIM4, LRRC75A, ZSWIM8, ZYG11A, ZSWIM5, ZSWIM6

Shown not to apply (1):
- ARIH1 : colocalizes with, IDA PMID:27565346

GO term: Cul2-RING ubiquitin ligase complex
A ubiquitin ligase complex in which a cullin from the Cul2 subfamily and a RING domain protein form the catalytic core; substrate specificity is conferred by an elongin-BC adaptor and a SOCS/BC box protein.
Identifier: GO:0031462
Synonyms: CDL2 complex; CRL2 complex; cullin-RING ligase 2
Parent terms: is a cullin-RING ubiquitin ligase complex
